# squamous cell carcinoma

Organism: Homo sapiens
Source: Harmonizome dataset GWASdb SNP-Disease Associations
Set type: disease
Association: gene-disease associations by manual GWAS curation
Measurement: genetic association by data aggregation from genome-wide association and other genetic association studies

A carcinoma that derives_from squamous epithelial cells. (Human Disease Ontology, DOID_1749)

Genes (93):
FUT6 FUT2 ABO FUT3 FAM3B RASIP1 AFP PPIP5K1 DBP FUT2BP FUT1 RPL18 SULT2B1 B3GNT3 MAP1A CA11 CHST11 TP53BP1 SND1 GRIK2 PIP5K1B FBXO33 PPP4R1L ETV6 PTPRJ
ANKRD17 NFIB VWF USP34 ACOXL SLC17A8 GSDME LNX1 PPIH TRAM2 ZNF395 JAG1 CCDC3 KDM1A DCC HTR4 WWOX MGAT5B SIM1 NELL1 NFATC2 SYK FHIT SASH1 SNTB1
CNTNAP2 PREX2 GALNT5 MMP2 SOX5 OPCML RPS6KA2 SAMD4A TAF3 AQR GALNT13 ATRNL1 FGF14 CNTN4 ZBTB46 POLE STRN4 TPTE2 EIF3L ITSN1 HS6ST3 UBE2E2 SLC36A4 IRAK3 USP47
BCR LOC643406 SORCS3 PCSK5 COL25A1 RASGRP3 GRIK4 GPC5 ASIC2 CAMK4 PTPRG TCF7L2 CRYL1 FTO NPAS3 RPTOR DOCK1 TSPEAR

Link: http://jjwanglab.org/gwasdb/gwasdb2/gwasdb2/go_trait/DOID:1749
